Phenotype: Short femur
Species: Homo sapiens
Database: Human Phenotype Ontology gene annotations
Description: An abnormal shortening of the femur.
Identifier: HP:0003097
Synonyms: Femoral hypoplasia; Hypoplasia of the femora; Short femurs; Short thighbone
Parent terms: is a Short long bone; is a Aplasia/hypoplasia of the femur

Genes with this phenotype in their diseases (33):
- AGPS (alkylglycerone phosphate synthase): rhizomelic chondrodysplasia punctata type 3 (OMIM:600121)
- ALG12 (ALG12 alpha-1,6-mannosyltransferase): ALG12-congenital disorder of glycosylation (OMIM:607143)
- AMMECR1 (AMMECR nuclear protein 1): midface hypoplasia, hearing impairment, elliptocytosis, and nephrocalcinosis (OMIM:300990, 1/2)
- ARID2 (AT-rich interaction domain 2): Coffin-Siris syndrome 6 (OMIM:617808, 1/1)
- BHLHA9 (basic helix-loop-helix family member a9): Tibial aplasia-ectrodactyly syndrome (ORPHA:3329, occasional)
- CAMK2A (calcium/calmodulin dependent protein kinase II alpha): intellectual developmental disorder, autosomal dominant 53 (OMIM:617798, 1/14)
- CCN2 (cellular communication network factor 2): kyphomelic dysplasia (OMIM:211350)
- COL11A1 (collagen type XI alpha 1 chain): Autosomal dominant myopia-midfacial retrusion-sensorineural hearing loss-rhizomelic dysplasia syndrome (ORPHA:440354, frequent)
- COL2A1 (collagen type II alpha 1 chain): Spondyloepiphyseal dysplasia congenita (ORPHA:94068, occasional)
- CPLANE1 (ciliogenesis and planar polarity effector complex subunit 1): orofaciodigital syndrome type 6 (OMIM:277170, 1/12)
- FGFR3 (fibroblast growth factor receptor 3): Thanatophoric dysplasia type 1 (ORPHA:1860, very frequent); achondroplasia (OMIM:100800, 1/1)
- FLNB (filamin B): atelosteogenesis type I (OMIM:108720); Atelosteogenesis type I (ORPHA:1190, frequent)
- GDF5 (growth differentiation factor 5): acromesomelic dysplasia 2A (OMIM:200700)
- GNPNAT1 (glucosamine-phosphate N-acetyltransferase 1): rhizomelic dysplasia, Ain-Naz type (OMIM:619598, 2/2)
- IHH (Indian hedgehog signaling molecule): acrocapitofemoral dysplasia (OMIM:607778)
- MTHFS (methenyltetrahydrofolate synthetase): neurodevelopmental disorder with microcephaly, epilepsy, and hypomyelination (OMIM:618367, 1/2)
- POLR3A (RNA polymerase III subunit A): Wiedemann-Rautenstrauch syndrome (OMIM:264090); Wiedemann-Rautenstrauch syndrome (ORPHA:3455, frequent)
- PTBP1 (polypyrimidine tract binding protein 1): STAD syndrome (OMIM:621495, 1/1)
- PUF60 (poly(U) binding splicing factor 60): 8q24.3 microdeletion syndrome (ORPHA:508488, occasional)
- RAB34 (RAB34, member RAS oncogene family): orofaciodigital syndrome 20 (OMIM:620718, 1/4)
- RNU4ATAC (RNA, U4atac small nuclear): microcephalic osteodysplastic primordial dwarfism type I (OMIM:210710)
- SALL4 (spalt like transcription factor 4): IVIC syndrome (OMIM:147750, 8/8)
- SERPINH1 (serpin family H member 1): osteogenesis imperfecta type 10 (OMIM:613848, 1/1)
- SLC26A2 (solute carrier family 26 member 2): Atelosteogenesis type II (ORPHA:56304, frequent)
- SLC31A1 (solute carrier family 31 member 1): neurodegeneration and seizures due to copper transport defect (OMIM:620306, 1/1)
- SUCLG1 (succinate-CoA ligase GDP/ADP-forming subunit alpha): Fatal infantile lactic acidosis with methylmalonic aciduria (ORPHA:17, very rare)
- TAPT1 (transmembrane anterior posterior transformation 1): complex lethal osteochondrodysplasia (OMIM:616897)
- TBX15 (T-box transcription factor 15): Pelviscapular dysplasia (ORPHA:93333, obligate)
- TBX4 (T-box transcription factor 4): coxopodopatellar syndrome (OMIM:147891)
- TGDS (TDP-glucose 4,6-dehydratase): Catel-Manzke syndrome (OMIM:616145, 1/5)
- TNFRSF11A (TNF receptor superfamily member 11a): Paget disease of bone 2, early-onset (OMIM:602080, 1/1)
- TRPV6 (transient receptor potential cation channel subfamily V member 6): hyperparathyroidism, transient neonatal (OMIM:618188, 1/6)
- UBAP2L (ubiquitin associated protein 2 like): neurodevelopmental disorder with impaired language, behavioral abnormalities, and dysmorphic facies (OMIM:620494, 2/2)
